Disease: Bardet-Biedl syndrome 3
Species: Mus musculus
Database: Rat Genome Database disease ontology annotations
Description: A Bardet-Biedl syndrome that has material basis in homozygous mutation in the ARL6 gene on chromosome 3q11.
Identifier: DOID:0110125
Synonyms: BBS3
Parent terms: is a Bardet-Biedl syndrome
Evidence codes: IAGP association of genotype and phenotype; ISO sequence orthology

Genes annotated directly (1):
- Arl6 (ADP-ribosylation factor-like 6): IAGP from MouseDO; ISO from CTD; ISO from OMIM; 1 more
